Organism: Mus musculus
Source: miEAA, miRWalk GO mature

microRNAs (7):
- mmu-let-7b-5p
- mmu-miR-139-5p
- mmu-miR-26a-5p
- mmu-miR-297a-5p
- mmu-miR-30e-5p
- mmu-miR-486a-5p
- mmu-miR-7b-5p

microRNA set: GO0045722 positive regulation of gluconeogenesis
